NONMMUG021160
Mus musculus, miEAA, NPInter mature

microRNAs (35):
mmu-miR-10a-5p, mmu-miR-10b-5p, mmu-miR-1193-3p, mmu-miR-128-3p, mmu-miR-135a-5p, mmu-miR-135b-5p, mmu-miR-136-5p, mmu-miR-140-5p, mmu-miR-149-5p, mmu-miR-15a-5p, mmu-miR-15b-5p, mmu-miR-16-5p, mmu-miR-1907, mmu-miR-191-5p, mmu-miR-195a-5p, mmu-miR-290a-5p, mmu-miR-292a-5p, mmu-miR-293-5p, mmu-miR-322-5p, mmu-miR-370-3p, mmu-miR-376b-3p, mmu-miR-376c-3p, mmu-miR-379-5p, mmu-miR-497a-5p, mmu-miR-503-5p,
mmu-miR-5127, mmu-miR-6342, mmu-miR-6353, mmu-miR-6419, mmu-miR-6539, mmu-miR-670-3p, mmu-miR-682, mmu-miR-7003-5p, mmu-miR-876-5p, mmu-miR-877-5p
